Organism: Canis lupus familiaris
Source: Gene Ontology annotations
Aspect: molecular function
Evidence codes: IEA electronic annotation

Genes annotated directly (1):
- HMGB1 (high mobility group box 1): enables, IEA

GO term: endodeoxyribonuclease activator activity
Binds to and increases the activity of an endodeoxyribonuclease.
Identifier: GO:0140656
Parent terms: is a nuclease activator activity
